HSC-3
Homo sapiens, Enrichr library DepMap CRISPR GeneDependency CellLines 2023

Set type: genes whose CRISPR knockout reduces the fitness of a cancer cell line
Resource: https://depmap.org/

Genes (314):
ABHD11 ACSL3 ACY3 ADSS2 AKIRIN1 AKR1B15 AKTIP ANKRD36 ANO1 AQP7 ARAP1 ARHGAP11A ARHGEF7 ARPP19 ASCC3 ATP5MC1 ATP5MG ATP6V0E1 BARD1 BBLN BBS1 BCAP31 BET1 BMF BRAT1
BRMS1 BTAF1 CARNS1 CATSPER1 CCDC12 CCDC85B CCDC87 CCS CDC25B CDC42BPG CDH24 CDK2AP2 CDK6 CEPT1 CHCHD10 CHKA CIAO2A CIT CLPB CMIP CNIH2 CNIH4 CNOT9 COA3 COG6
COG7 CPAMD8 CRISP1 CSH2 CST6 CTSF CTSW CTTN CXADR CXXC1 DDA1 DEFB108B DIAPH3 DPY30 DRAP1 DUXA EAF1 EEF1A1 EFR3A EGFR EHBP1L1 EHMT2 EIF1AY EMC4 EMID1
ENO1 ENSA EPOP EXOC8 EXTL2 FAAP20 FADD FAR2 FCGR1A FERMT3 FIBP FLRT1 FOLR2 FOSL1 FOXO3 GCN1 GGT1 GGTLC1 GOLGA8M GOT2 GPHA2 GPI GPR152 GRAP GRK2
GSTP1 H2AC25 H2AC7 H2AC8 HAO2 HIC2 HSBP1 IDH3A IL18BP INPP4A INTS4 ITGB1 KCNA10 KCNK7 KCTD10 KIAA1143 KLF17 KMT5B KRT33A KRT8 KRTAP10-9 KRTAP17-1 KRTAP21-1 KRTAP4-3 KRTAP4-9
KRTCAP2 LAMTOR4 LCE1F LCE2C LCE3A LENG8 LGALS9B LLPH LRP5 LST1 LTBP3 LYSMD1 MANF MAP3K11 MAP3K7 MAP4K2 MARCHF5 MARK2 MEAF6 MED10 MED19 MEN1 METTL17 MPPE1 MRPL19
MT1F MUC20 MUS81 MYEOV NAALADL1 NASP NDUFB1 NDUFV1 NFE2L3 NFKBIE NFYA NIPSNAP1 NME2 NPAS4 NPM1 NUDT8 NUP35 NUTM2A OLFML3 OR1E2 OST4 OTUD5 OVGP1 PABIR1 PACS1
PALB2 PARL PARS2 PC PCNX3 PDCD5 PHF12 PHOX2A PIGH PITPNM1 PKHD1 PLEKHM1 POLD4 POLR2M PPP2R5B PPP6R3 PRDX2 PRKACA PROCA1 PRRC2A PTAR1 PTMS PXN PYM1 RAB10
RAB6A RALBP1 RANBP1 RASL10A RBM33 RCE1 RCOR2 RELA RFC1 RHOC RHOD RIMBP3 RNASEK RNF121 RNF168 RNF181 RPL13A RPL15 RPL21 RPL23A RPL35A RPL36A RPL6 RPL7L1 RPP25L
RPRD2 RPS10 RPS2 RPSA RRAD RRAGA RRN3 RRP36 RSAD1 SAP130 SCG5 SCNM1 SCYL1 SETDB1 SIPA1 SLC16A1 SLC29A2 SLC2A1 SLC35B2 SLC6A17 SMG1 SMIM3 SNRPD3 SNX32 SOCS3
SOWAHC SPNS1 SPRR1B SPTSSA SSBP3 STARD7 STX4 STXBP3 SYT12 TADA2A TADA3 TAF1D TBC1D10C TBX10 TEFM TESMIN TIMM50 TIPARP TIPRL TM7SF2 TMEM134 TMEM230 TMSB10 TMX2 TNPO1
TOR2A TOX4 TP63 TPCN2 TRAF2 TRIM43 TRIM9 TSGA10IP TSPYL5 TYRO3 UBE2H UBE2S UBE2V1 USP18 VCPIP1 VOPP1 VPS4A VPS4B VPS52 VPS54 VTCN1 WDR26 WDR36 WDR70 WDR73
XKR8 YAP1 YIF1A YJEFN3 YPEL1 YWHAZ ZDHHC24 ZFAND5 ZFP36L2 ZNF322 ZNF593 ZNF689 ZNRD2 ZZZ3
